Set: Toxic shock syndrome
Species: Homo sapiens
Database: Enrichr library Jensen DISEASES
Set type: genes associated with a disease
Resource: http://diseases.jensenlab.org/

Genes (29):
- BTNL2 (butyrophilin like 2)
- CCDC6 (coiled-coil domain containing 6)
- CD4 (CD4 molecule)
- CD8A (CD8 subunit alpha)
- EDNRB (endothelin receptor type B)
- EPHX2 (epoxide hydrolase 2)
- EXOC1 (exocyst complex component 1)
- FUT2 (fucosyltransferase 2 (H blood group))
- GML (glycosylphosphatidylinositol anchored molecule like)
- IL10 (interleukin 10)
- IL1B (interleukin 1 beta)
- IL2 (interleukin 2)
- IL6 (interleukin 6)
- KCNMA1 (potassium calcium-activated channel subfamily M alpha 1)
- LTA (lymphotoxin alpha)
- MYOM2 (myomesin 2)
- PPP3CA (protein phosphatase 3 catalytic subunit alpha)
- PRF1 (perforin 1)
- RDH11 (retinol dehydrogenase 11)
- SELENOK (selenoprotein K)
- SELENON (selenoprotein N)
- SELENOO (selenoprotein O)
- SETBP1 (SET binding protein 1)
- SPEG (striated muscle enriched protein kinase)
- SUMF2 (sulfatase modifying factor 2)
- TNF (tumor necrosis factor)
- TSKU (tsukushi, small leucine rich proteoglycan)
- TST (thiosulfate sulfurtransferase)
- ZNF667-AS1 (ZNF667 antisense RNA 1)
